Phenotype: abnormal foregut
Species: Xenopus laevis
Database: Xenbase phenotype annotations
Description: Abnormality of foregut.
Identifier: XPO:0100156
Synonyms: abnormality of foregut

Genes whose perturbation gives this phenotype (5):
- nodal1.S (nodal homolog 1 S homeolog): morpholino injection|mRNA injection PMID:38968117
- nodal1.L (nodal homolog 1 L homeolog): morpholino injection|mRNA injection PMID:38968117
- ctnnb1.L (catenin beta 1 L homeolog): morpholino injection|mRNA injection PMID:38968117
- fgfr1.L (fibroblast growth factor receptor 1 L homeolog): mRNA injection PMID:22988910
- ctnnb1.S (catenin beta 1 S homeolog): morpholino injection|mRNA injection PMID:38968117
